Organism: Mus musculus
Source: RegNetwork

Targets (4):
- Dmwd (dystrophia myotonica-containing WD repeat motif)
- Eya3 (EYA transcriptional coactivator and phosphatase 3)
- Igfbp5 (insulin-like growth factor binding protein 5)
- Srf (serum response factor)

Regulator: Six5 (sine oculis-related homeobox 5)
